Organism: Homo sapiens
Source: Enrichr library DisGeNET
Set type: genes associated with a disease
Resource: https://www.disgenet.org

Genes (25):
- ABCB1 (ATP binding cassette subfamily B member 1)
- AQP1 (aquaporin 1 (Colton blood group))
- DUSP1 (dual specificity phosphatase 1)
- GAB1 (GRB2 associated binding protein 1)
- HGF (hepatocyte growth factor)
- HIF1A (hypoxia inducible factor 1 subunit alpha)
- HK1 (hexokinase 1)
- KDR (kinase insert domain receptor)
- MACC1 (MET transcriptional regulator MACC1)
- MBD2 (methyl-CpG binding domain protein 2)
- MIR204 (microRNA 204)
- MIR373 (microRNA 373)
- MMP9 (matrix metallopeptidase 9)
- NGF (nerve growth factor)
- PIK3CA (phosphatidylinositol-4,5-bisphosphate 3-kinase catalytic subunit alpha)
- PIK3CB (phosphatidylinositol-4,5-bisphosphate 3-kinase catalytic subunit beta)
- PIK3CD (phosphatidylinositol-4,5-bisphosphate 3-kinase catalytic subunit delta)
- PIK3CG (phosphatidylinositol-4,5-bisphosphate 3-kinase catalytic subunit gamma)
- PKM (pyruvate kinase M1/2)
- PRR11 (proline rich 11)
- RASSF1 (Ras association domain family member 1)
- SDC2 (syndecan 2)
- SETD2 (SET domain containing 2, histone lysine methyltransferase)
- TBC1D9 (TBC1 domain family member 9)
- TP53 (tumor protein p53)

Gene set: Klatskin Tumor
